GO term: meiotic sister chromatid cohesion, centromeric
Species: Canis lupus familiaris
Database: Gene Ontology annotations
Description: The cell cycle process in which centromeres of sister chromatids are joined during meiosis.
Identifier: GO:0051754
Synonyms: centromeric meiotic sister chromatin cohesion; meiotic sister chromatid cohesion at centromere; sister chromatid cohesion at centromere at meiosis I
Parent terms: is a meiotic sister chromatid cohesion; is a centromeric sister chromatid cohesion
Aspect: biological process
Evidence codes: IBA biological aspect of ancestor; IEA electronic annotation

Genes annotated directly (4):
- BUB1 (BUB1 mitotic checkpoint serine/threonine kinase): involved in, IBA; IEA
- BUB1B (BUB1 mitotic checkpoint serine/threonine kinase B): involved in, IBA; IEA
- MEIKIN (meiotic kinetochore factor): involved in, IEA; IBA
- PPP2R1B (protein phosphatase 2 scaffold subunit Abeta): involved in, IBA
